Organism: Homo sapiens
Source: Harmonizome dataset DisGeNET Gene-Phenotype Associations
Set type: phenotype
Association: gene-phenotype associations curated from genetic association studies
Measurement: genetic association by data aggregation from genome-wide association and other genetic association studies

Genes (11):
DPYD, BCL11A, NRXN1, GRIN2A, KCNA2, CNTNAP2, FOXP2, SHANK3, ERF, PTEN, SETBP1

Gene list: Language Delay
Link: https://www.disgenet.org/browser/0/1/0/C0023012
